GO term: mitochondrial [2Fe-2S] assembly complex
Species: Bos taurus
Database: Gene Ontology annotations
Description: A protein complex capable of forming 2Fe-2S clusters in mitochondria. In humans it consists of ISCU, NFS1, LYRM4, NDUFAB1 and FXN.
Identifier: GO:0099128
Synonyms: mitochondrial ISCU complex
Parent terms: is a mitochondrial protein-containing complex; is a L-cysteine desulfurase complex; is a iron-sulfur cluster assembly complex
Aspect: cellular component
Evidence codes: IEA electronic annotation; ISS sequence or structural similarity

Genes annotated directly (2):
- FXN (frataxin): part of, ISS
- LYRM4 (LYR motif containing 4): part of, ISS; IEA

Genes annotated directly: part of, IEA (4):
- ISCU (iron-sulfur cluster assembly enzyme)
- LOC533308 (iron-sulfur cluster scaffold homolog (E. coli)-like)
- NDUFAB1 (NADH:ubiquinone oxidoreductase subunit AB1)
- NFS1 (NFS1 cysteine desulfurase)
